Disease: Cachexia
Species: Homo sapiens
Database: DisGeNET, curated associations
UMLS: C0006625
Class: Sign or Symptom

Associated genes (12):
- IL6 (interleukin 6): score 0.60; CTD; 1 papers
- TNF (tumor necrosis factor): score 0.60; CTD; 1 papers
- TNFRSF1A (TNF receptor superfamily member 1A): score 0.52; CTD; 1 papers
- IGF1 (insulin like growth factor 1): score 0.38; CTD; 1 papers
- GDF15 (growth differentiation factor 15): score 0.38; CTD; 1 papers
- CXCL8 (C-X-C motif chemokine ligand 8): score 0.36; CTD; 1 papers
- ZFP36 (ZFP36 zinc finger CCCH-type): score 0.34; CTD; 2 papers
- PTHLH (parathyroid hormone like hormone): score 0.31; CTD; 1 papers
- GHRL (ghrelin and obestatin prepropeptide): score 0.31; CTD; 1 papers
- CD27 (CD27 molecule): score 0.30; CTD; 1 papers
- CDH6 (cadherin 6): score 0.30; CTD; 1 papers
- PTGS2 (prostaglandin-endoperoxide synthase 2): score 0.30; CTD; 1 papers
